phenylserine aldolase activity
Mus musculus, Gene Ontology annotations

Catalysis of the reaction: L-threo-3-phenylserine = benzaldehyde + glycine.

Identifier: GO:0050179
Parent terms: is a aldehyde-lyase activity
Aspect: molecular function
Evidence codes: IEA electronic annotation; ISS sequence or structural similarity

Genes annotated directly (1):
- Shmt1 (serine hydroxymethyltransferase 1 (soluble)): enables, ISS; IEA
